baicalin
Homo sapiens, DrugCentral

Targets (19):
- PREP (prolyl endopeptidase): pIC50 4.92; enzyme
- GABRG2 (gamma-aminobutyric acid type A receptor subunit gamma2): pKi 4.11; ion channel
- GABRB1 (gamma-aminobutyric acid type A receptor subunit beta1): pKi 4.11; ion channel
- GABRA2 (gamma-aminobutyric acid type A receptor subunit alpha2): pKi 4.11; ion channel
- GABRA1 (gamma-aminobutyric acid type A receptor subunit alpha1): pKi 4.11; ion channel
- GABRA3 (gamma-aminobutyric acid type A receptor subunit alpha3): pKi 4.11; ion channel
- CDK1 (cyclin dependent kinase 1): pIC50 4.84; kinase
- GABRD (gamma-aminobutyric acid type A receptor subunit delta): pKi 4.11; ion channel
- GABRB2 (gamma-aminobutyric acid type A receptor subunit beta2): pKi 4.11; ion channel
- GABRG1 (gamma-aminobutyric acid type A receptor subunit gamma1): pKi 4.11; ion channel
- GABRB3 (gamma-aminobutyric acid type A receptor subunit beta3): pKi 4.11; ion channel
- GABRQ (gamma-aminobutyric acid type A receptor subunit theta): pKi 4.11; ion channel
- GABRE (gamma-aminobutyric acid type A receptor subunit epsilon): pKi 4.11; ion channel
- KDM1A (lysine demethylase 1A): pIC50 5.45; enzyme
- GABRA6 (gamma-aminobutyric acid type A receptor subunit alpha6): pKi 4.11; ion channel
- GABRA5 (gamma-aminobutyric acid type A receptor subunit alpha5): pKi 4.11; ion channel
- GABRA4 (gamma-aminobutyric acid type A receptor subunit alpha4): pKi 4.11; ion channel
- GABRP (gamma-aminobutyric acid type A receptor subunit pi): pKi 4.11; ion channel
- GABRG3 (gamma-aminobutyric acid type A receptor subunit gamma3): pKi 4.11; ion channel
